regulation of amyloid precursor protein catabolic process
Homo sapiens, miEAA, miRPathDB GO Biological process mature

microRNAs (10):
- hsa-let-7c-5p
- hsa-miR-135a-5p
- hsa-miR-138-5p
- hsa-miR-144-5p
- hsa-miR-15a-5p
- hsa-miR-195-5p
- hsa-miR-199a-3p
- hsa-miR-490-5p
- hsa-miR-497-5p
- hsa-miR-98-5p
